regulation of calcineurin-mediated signaling
Candidozyma auris, Gene Ontology annotations

Any process that modulates the frequency, rate or extent of calcineurin-mediated signaling.

Identifier: GO:0106056
Parent terms: is a regulation of calcium-mediated signaling
Regulates: regulates calcineurin-mediated signaling
Child terms with annotated genes: negative regulation of calcineurin-mediated signaling (1)
Aspect: biological process
Evidence codes: IEP expression pattern

Genes annotated directly (1):
- GCN5 (histone acetyltransferase GCN5): acts upstream of or within, IEP PMID:40394068

Further genes annotated to more specific terms (1):
B9J08_003453
